microRNA set: cortical microtubule organization (GO:0043622)
Species: Homo sapiens
Database: miEAA, GO Annotations indirect mature

microRNAs (27):
hsa-miR-3622b-5p, hsa-miR-21-5p, hsa-miR-4526, hsa-miR-204-5p, hsa-miR-92a-3p, hsa-miR-1257, hsa-miR-6719-3p, hsa-miR-6730-3p, hsa-miR-3660, hsa-miR-4294, hsa-miR-184, hsa-miR-1180-3p, hsa-miR-9-3p, hsa-miR-183-5p, hsa-miR-205-5p, hsa-miR-25-3p, hsa-miR-18a-5p, hsa-miR-149-5p, hsa-miR-4766-5p, hsa-miR-335-5p, hsa-miR-615-3p, hsa-miR-186-5p, hsa-miR-328-3p, hsa-miR-218-5p, hsa-miR-3677-5p,
hsa-miR-6818-5p, hsa-miR-222-3p
